# RP11-1084J3.3

Organism: Homo sapiens
Source: miEAA, NPInter precursor

microRNAs (1):
- hsa-mir-6807
